Organism: Saccharomyces cerevisiae S288C
Source: Gene Ontology annotations
Aspect: molecular function
Evidence codes: EXP inferred from experiment; IBA biological aspect of ancestor; IDA direct assay; IEA electronic annotation

Genes annotated directly (2):
- PGI1: enables, IDA PMID:1730590; EXP PMID:6572382; IEA
- YMR099C: enables, IDA PMID:16857670; IEA; IBA

GO term: glucose-6-phosphate 1-epimerase activity
Catalysis of the reaction: alpha-D-glucose 6-phosphate = beta-D-glucose 6-phosphate.
Identifier: GO:0047938
Synonyms: glucose-6 phosphate 1-epimerase activity
Parent terms: is a racemase and epimerase activity, acting on carbohydrates and derivatives
